# CHAC1

Organism: Homo sapiens
Source: miEAA, NPInter mature

microRNAs (45):
hsa-miR-15b-3p, hsa-miR-432-3p, hsa-miR-26b-3p, hsa-miR-570-3p, hsa-miR-1915-3p, hsa-miR-497-3p, hsa-miR-503-5p, hsa-miR-485-3p, hsa-miR-4267, hsa-miR-561-3p, hsa-miR-1305, hsa-miR-637, hsa-miR-3192-5p, hsa-miR-4465, hsa-miR-195-3p, hsa-miR-15a-3p, hsa-miR-326, hsa-miR-26a-2-3p, hsa-miR-1297, hsa-miR-92a-1-5p, hsa-miR-185-3p, hsa-miR-1293, hsa-miR-24-2-5p, hsa-miR-922, hsa-miR-3126-3p,
hsa-miR-214-3p, hsa-miR-3132, hsa-miR-761, hsa-miR-1324, hsa-miR-424-3p, hsa-miR-765, hsa-miR-3170, hsa-miR-330-3p, hsa-miR-4306, hsa-miR-939-5p, hsa-miR-625-3p, hsa-miR-16-1-3p, hsa-miR-582-3p, hsa-miR-661, hsa-miR-4292, hsa-miR-555, hsa-miR-6838-5p, hsa-miR-2110, hsa-miR-766-3p, hsa-miR-142-3p
